Relations of Homo sapiens GBP2 in curated interaction databases, through Pathway Commons

GBP2 interacts with ADD1 (IntAct/BioGRID) [PMID 28514442, 33961781]; ADD3 (IntAct/BioGRID) [PMID 28514442, 33961781]; ANXA7 (IntAct/BioGRID) [PMID 21900206]; ASS1 (BioGRID) [PMID 22863883]; BID (IntAct/BioGRID) [PMID 21900206]; BNIP3L (IntAct/BioGRID) [PMID 21900206]; BTBD2 (IntAct/BioGRID/HPRD) [PMID 16169070]; CAPN1 (BioGRID) [PMID 22863883]; CASP7 (BioGRID) [PMID 22863883]; CNDP2 (BioGRID) [PMID 22863883]; CSNK2B (IntAct/BioGRID) [PMID 21900206]; FBXO7 (BioGRID) [PMID 27503909]; FXR1 (IntAct/BioGRID/HPRD) [PMID 16169070]; G6PD (BioGRID) [PMID 22863883]; GADD45A (IntAct/BioGRID) [PMID 21900206]; GBP1 (IntAct/BioGRID) [PMID 21151871, 28514442, 33961781]; GBP3 (IntAct/BioGRID) [PMID 21151871, 28514442, 33961781]; GBP4 (IntAct) [PMID 21151871]; GBP5 (IntAct) [PMID 21151871]; GBP7 (IntAct/BioGRID) [PMID 28514442, 33961781]; GLA (BioGRID) [PMID 22863883]; GNS (BioGRID) [PMID 22863883]; GSK3B (IntAct/BioGRID) [PMID 21900206]; GSR (BioGRID) [PMID 22863883]; HBA1 (IntAct/BioGRID) [PMID 28514442].
GBP2 interacts with HBA2 (IntAct/BioGRID) [PMID 28514442]; HSP90AA1 (IntAct/BioGRID) [PMID 28514442, 33961781]; HSP90AA5P (IntAct/BioGRID) [PMID 28514442, 33961781]; HSP90AB1 (IntAct/BioGRID) [PMID 28514442, 33961781]; HSP90AB3P (IntAct/BioGRID) [PMID 28514442, 33961781]; HSPE1 (IntAct/BioGRID/HPRD) [PMID 16169070]; KLHL20 (IntAct/BioGRID/HPRD) [PMID 16169070]; LSM2 (IntAct/BioGRID/HPRD) [PMID 16169070]; MAGI1 (HPRD) [PMID 16169070]; MAPK8IP2 (IntAct/BioGRID) [PMID 21900206]; MVD (BioGRID) [PMID 22863883]; NANS (BioGRID) [PMID 22863883]; PAFAH1B3 (IntAct/BioGRID/HPRD) [PMID 16169070]; PCBP3 (IntAct/BioGRID) [PMID 28514442]; PEPD (BioGRID) [PMID 22863883]; PPP1R8 (IntAct/BioGRID/HPRD) [PMID 16169070]; RNPEP (BioGRID) [PMID 35831314]; RPS6KA1 (IntAct/BioGRID) [PMID 21900206, 22863883]; SAT1 (IntAct/BioGRID/HPRD) [PMID 16169070]; SEPHS1 (IntAct/BioGRID/HPRD) [PMID 16169070]; SERPINB9 (IntAct/BioGRID/HPRD) [PMID 16169070]; SQSTM1 (BioGRID) [PMID 26417105]; SSUH2 (BioGRID) [PMID 33961781]; STK3 (IntAct/BioGRID) [PMID 21900206]; STMN1 (BioGRID) [PMID 33961781].
GBP2 interacts with TFG (IntAct/BioGRID/HPRD) [PMID 16169070]; TP53 (BioGRID) [PMID 32807901]; TRIM67 (BioGRID) [PMID 36215168]; U2AF2 (BioGRID) [PMID 26641092].